Grade III vesicoureteral reflux
Homo sapiens, Human Phenotype Ontology gene annotations

Vesicoureteral reflux with dilatation of the collecting system.

Identifier: HP:0033737
Synonyms: Grade III VUR; VUR III
Parent terms: is a High-grade vesicoureteral reflux

Genes with this phenotype in their diseases (2):
- SOX17 (SRY-box transcription factor 17): vesicoureteral reflux 3 (OMIM:613674, 1/4)
- ZMYM2 (zinc finger MYM-type containing 2): neurodevelopmental-craniofacial syndrome with variable renal and cardiac abnormalities (OMIM:619522, 1/19)
